Gene set: Portal hypertension
Species: Homo sapiens
Database: Enrichr library Jensen DISEASES
Set type: genes associated with a disease
Resource: http://diseases.jensenlab.org/

Genes (20):
- AFP (alpha fetoprotein)
- ALB (albumin)
- AVP (arginine vasopressin)
- EDN1 (endothelin 1)
- EDNRA (endothelin receptor type A)
- EVL (Enah/Vasp-like)
- F2 (coagulation factor II, thrombin)
- JAK2 (Janus kinase 2)
- LBP (lipopolysaccharide binding protein)
- MSN (moesin)
- NOS1 (nitric oxide synthase 1)
- NOS3 (nitric oxide synthase 3)
- PCSK1N (proprotein convertase subtilisin/kexin type 1 inhibitor)
- PKHD1 (PKHD1 ciliary IPT domain containing fibrocystin/polyductin)
- REN (renin)
- TGFB1 (transforming growth factor beta 1)
- THPO (thrombopoietin)
- TNF (tumor necrosis factor)
- UTS2 (urotensin 2)
- VEGFA (vascular endothelial growth factor A)
